Organism: Caenorhabditis elegans
Source: WormBase anatomy annotations

Genes expressed here (3):
- egl-18 (Putative transcription factor egl-18): WBPaper00004833
- elt-6 (Transcription factor elt-6): WBPaper00004833
- hcp-3 (Histone H3-like centromeric protein hcp-3): uncertain, WBPaper00005281

Structure: ABarpapaaap
embryonic cell, dies in hermaphrodite, becomes CEMDR in male.
Identifier: WBbt:0005992
Parent terms: is a embryonic cell
